M2L(WBbt:0004487)
Caenorhabditis elegans, WormEnrichr library Anatomic Associations WormBase 2018

Set type: genes associated with an anatomical structure

Genes (20):
ceh-34 dkf-1 flp-18 flp-21 gpla-1 inx-12 inx-13 ncam-1 nlp-13 nlp-3 paqr-2 ric-19 ser-7 tbx-2 ten-1 unc-17 unc-46 unc-47 unc-7 zig-4
